# ZNF410

Organism: Homo sapiens
Source: miEAA, NPInter mature

microRNAs (86):
hsa-miR-106a-3p, hsa-miR-106b-3p, hsa-miR-1183, hsa-miR-1184, hsa-miR-1270, hsa-miR-129-2-3p, hsa-miR-129-5p, hsa-miR-1297, hsa-miR-1301-3p, hsa-miR-1323, hsa-miR-146a-3p, hsa-miR-149-3p, hsa-miR-154-3p, hsa-miR-17-3p, hsa-miR-186-3p, hsa-miR-199a-5p, hsa-miR-199b-5p, hsa-miR-19a-3p, hsa-miR-19b-1-5p, hsa-miR-19b-2-5p, hsa-miR-208b-3p, hsa-miR-20a-3p, hsa-miR-20b-3p, hsa-miR-212-5p, hsa-miR-26a-2-3p,
hsa-miR-26b-3p, hsa-miR-302a-3p, hsa-miR-302b-3p, hsa-miR-302c-3p, hsa-miR-302d-3p, hsa-miR-302e, hsa-miR-3123, hsa-miR-3133, hsa-miR-3138, hsa-miR-3150a-3p, hsa-miR-3156-5p, hsa-miR-3167, hsa-miR-3175, hsa-miR-3179, hsa-miR-32-3p, hsa-miR-335-3p, hsa-miR-372-3p, hsa-miR-373-3p, hsa-miR-379-3p, hsa-miR-411-3p, hsa-miR-4264, hsa-miR-4279, hsa-miR-4303, hsa-miR-4320, hsa-miR-4465,
hsa-miR-507, hsa-miR-510-5p, hsa-miR-512-3p, hsa-miR-519a-3p, hsa-miR-519b-3p, hsa-miR-519c-3p, hsa-miR-519d-3p, hsa-miR-520a-3p, hsa-miR-520a-5p, hsa-miR-520b-3p, hsa-miR-520c-3p, hsa-miR-520d-3p, hsa-miR-520d-5p, hsa-miR-520e-3p, hsa-miR-520f-3p, hsa-miR-526b-3p, hsa-miR-542-3p, hsa-miR-548a-5p, hsa-miR-548b-3p, hsa-miR-548c-3p, hsa-miR-548d-3p, hsa-miR-548h-5p, hsa-miR-548i, hsa-miR-548j-5p, hsa-miR-548w,
hsa-miR-548x-3p, hsa-miR-559, hsa-miR-573, hsa-miR-600, hsa-miR-620, hsa-miR-622, hsa-miR-642a-5p, hsa-miR-647, hsa-miR-876-3p, hsa-miR-93-3p, hsa-miR-939-5p
